# RAPADILINO syndrome

Organism: Homo sapiens
Source: Orphanet rare diseases and associated genes

A rare multiple congenital anomalies characterized by distinctive signs and facial associated features from which the acronym RAPADILINO is made: RA for radial ray defect, PA for patellae hypoplasia/aplasia and cleft or highly arched palate, DI for diarrhea and dislocated joints, LI for little size and limb malformations, NO for long, slender nose and normal intelligence.

Associated genes (1):
- RECQL4 (RecQ like helicase 4): disease-causing germline mutation(s), PMID:12952869 PMID:18716613

Identifier: ORPHA:3021
Parent terms: is a Syndrome with limb reduction defects; is a Orofacial clefting syndrome; is a Multiple congenital anomalies/dysmorphic syndrome without intellectual disability; is a Genetic syndrome with limb reduction defects; is a Genetic multiple congenital anomalies/dysmorphic syndrome without intellectual disability
